Factor: PBX1 (PBX homeobox 1) (part 3 of 3)
Species: Homo sapiens
Database: GTRD 20.06
Method: at least one ChIP-seq meta-cluster of the factor in the promoter, -1000 to +100 bp from the transcription start site

Bound genes, continued:
NID2, NINJ2, NINL, NIP7, NIPAL3, NISCH, NKAIN4, NKD1, NKG7, NKILA, NKIRAS1, NKIRAS2, NKTR, NKX6-3, NLGN1, NLK, NLRC5, NLRP1, NLRP12, NLRP2, NLRP3, NLRX1, NMD3, NME1, NME1-NME2,
NMRAL1, NMRK1, NMT1, NMT2, NNT, NOAZFP, NOG, NOL4L, NOL4L-DT, NOL7, NOL8, NONO, NOP10, NOP16, NOP53, NOP53-AS1, NOPCHAP1, NOS1, NOS3, NOSIP, NOTCH1, NOX3, NPAS1, NPHP4, NPLOC4,
NPM1, NPM2, NPPA, NPRL2, NPY, NQO1, NQO1-DT, NQO2-AS1, NR2C2, NR2F6, NR3C1, NR3C2, NR4A1, NRDE2, NREP, NRG4, NRIP1, NRL, NRM, NRP2, NRROS, NRXN2, NSD2, NSG2, NSL1,
NSMAF, NSMCE1, NSMCE1-DT, NSMF, NSUN3, NSUN4, NSUN5, NSUN6, NSUN7, NT5C, NT5C2, NT5DC4, NT5E, NT5M, NTAQ1, NTHL1, NTMT1, NTNG2, NTSR1, NUBP2, NUBPL, NUCB2, NUDC, NUDCD1, NUDCD3,
NUDT1, NUDT14, NUDT17, NUDT18, NUDT21, NUDT5, NUDT7, NUDT9, NUF2, NUFIP1, NUFIP2, NUMA1, NUP133, NUP155, NUP188, NUP205, NUP214, NUP42, NUP43, NUP58, NUP62, NUP88, NUP98, NUSAP1, NUTF2,
NUTM1, NVL, NXF1, NXN, NXPE3, NXT1, OAS1, OAS2, OAZ1, OAZ3, OCSTAMP, ODAD1, ODAD3, ODAD4, ODC1, ODF2, OFD1, OGFOD1, OGFOD3, OGFRL1, OGG1, OGT, OIP5-AS1, OLR1, OMA1,
ONECUT2, ONECUT3, OPA1, OPN3, OPRL1, OR1F2P, OR2H4P, OR2T4, OR5A2, OR7A5, ORAI3, ORC2, ORC3, ORC4, ORC6, ORMDL1, ORMDL2, OS9, OSBP, OSBPL10, OSBPL10-AS1, OSBPL11, OSBPL3, OSBPL7, OSBPL8,
OSCP1, OSGEP, OSGIN2, OSM, OSTCP1, OTOF, OTUB2, OTUD3, OTUD5, OTUD6B, OTUD6B-AS1, OTULIN, OTULIN-DT, OTX1, OVOL1-AS1, OXA1L, OXA1L-DT, OXGR1, OXLD1, OXNAD1, OXR1, OXSM, OXSR1, P2RX1, P2RX5,
P2RX6, P2RY11, P2RY14, P2RY6, P2RY8, P3H1, P4HA2, P4HA3, P4HB, PA2G4, PABIR1, PABPN1, PACC1, PACRG-AS3, PACRGL, PACS1, PACS2, PACSIN2, PADI2, PAF1, PAFAH1B2, PAFAH2, PAG1, PAIP2B, PAK1IP1,
PAK2, PAK4, PALB2, PALD1, PALLD, PALM2AKAP2-AS1, PALS2, PAN2, PAN3, PANK2, PANK3, PANX1, PAQR7, PARD3, PARD6G-AS1, PARGP1, PARK7, PARN, PARP1, PARP10, PARP11, PARP12, PARP15, PARP2, PARS2,
PARVA, PARVB, PARVG, PASK, PATL1, PATL1-DT, PATL2, PATZ1, PAX9, PAXBP1, PBDC1, PBK, PBRM1, PBX1, PBX2, PBX3, PBX4, PC, PCBD2, PCBP1-AS1, PCBP2, PCCB, PCDH9, PCDHGC3, PCED1A,
PCED1B, PCED1B-AS1, PCF11, PCGF2, PCGF3-AS1, PCGF5, PCID2, PCK2, PCLAF, PCMT1, PCNA, PCNT, PCNX2, PCNX3, PCNX4, PCNX4-DT, PCOLCE, PCP4L1, PCSK5, PCSK6, PCSK7, PCYOX1L, PCYT1A, PDAP1, PDCD1,
PDCD10, PDCD2, PDCD4, PDCD7, PDCL, PDE1B, PDE2A, PDE4A, PDE4B, PDE4C, PDE4D, PDE4D-AS1, PDE6D, PDE6G, PDE7B, PDE8A, PDE9A, PDF, PDHB, PDIA4, PDIA6, PDIK1L, PDK1, PDLIM2, PDLIM7,
PDP1, PDP2, PDPK1, PDPN, PDSS2, PDXDC1, PDXDC2P-NPIPB14P, PDXK, PDXP, PDXP-DT, PDZD7, PEAK3, PECAM1, PEF1, PELI3, PELP1, PELP1-DT, PEMT, PER1, PER2, PER3, PES1, PET100, PEX1, PEX11B,
PEX11G, PEX2, PEX3, PEX6, PFAS, PFDN1P2, PFDN4, PFDN5, PFKFB3, PFKFB4, PFKL, PFKM, PFN2, PFN4, PGAM2, PGAP2, PGAP4, PGBD4, PGBD5, PGD, PGK1, PGLS-DT, PGM3, PGP, PHACTR1,
PHACTR3, PHACTR4, PHB2, PHC2, PHC3, PHETA1, PHF1, PHF10, PHF11, PHF12, PHF14, PHF2, PHF20, PHF20L1, PHF23, PHF3, PHF5A, PHF7, PHF8, PHIP, PHKB, PHKG2, PHLDA1, PHLDA3, PHLDB3,
PHLPP1, PHOSPHO2, PHPT1, PHRF1, PHTF2, PHYH, PHYHD1, PHYHIP, PI16, PI4K2A, PI4KA, PIANP, PIAS1, PIBF1, PICK1, PICSAR, PIDD1, PIGB, PIGBOS1, PIGF, PIGG, PIGL, PIGM, PIGN, PIGO,
PIGQ, PIGS, PIGX, PIGZ, PIH1D1, PIK3AP1, PIK3CA, PIK3CD, PIK3CD-AS1, PIK3CG, PIK3R1, PIK3R2, PIK3R5, PIK3R6, PIKFYVE, PIM1, PIM2, PIN4, PINX1, PIP4K2A, PIP4K2B, PIP4P1, PIP5K1A, PIP5K1B, PIP5K1C,
PIPOX, PIRAT1, PISD, PITPNB, PITPNM1, PITPNM2, PITX2, PIWIL4, PJA1, PJA2, PJVK, PKM, PKMYT1, PKN1, PKNOX1, PKP1, PLA2G15, PLA2G4B, PLA2G4D, PLA2G6, PLAA, PLAC9P1, PLAG1, PLAU, PLAUR,
PLCD4, PLCG1, PLCL1, PLCXD1, PLD3, PLD4, PLEC, PLEK, PLEKHA6, PLEKHA7, PLEKHA8, PLEKHF1, PLEKHG1, PLEKHG2, PLEKHG5, PLEKHH1, PLEKHH2, PLEKHH3, PLEKHM1, PLEKHM1P1, PLEKHO2, PLG, PLIN3, PLK1, PLK3,
PLPP5, PLPP6, PLSCR1, PLSCR2, PLTP, PLXNA1, PLXNA2, PLXNB2, PLXNC1, PLXND1, PM20D1, PMEL, PMEPA1, PMF1, PMF1-BGLAP, PMFBP1, PML, PMPCB, PMS1, PMS2, PMS2P4, PMVK, PNISR, PNKD, PNN,
PNOC, PNPLA7, PNPLA8, PNRC2, POC5, POFUT2, POFUT3, POGZ, POLA1, POLA2, POLD1, POLD2, POLD3, POLD4, POLDIP3, POLE, POLE3, POLG, POLG2, POLH, POLI, POLK, POLM, POLN, POLQ,
POLR1A, POLR1F, POLR2E, POLR2K, POLR2L, POLR2M, POLR3A, POLR3C, POLR3F, POLR3G, POLR3H, POLR3K, POLRMT, POM121, POMP, POMT2, POP5, POPDC1, POPDC1-AS1, POT1, POU2AF1, POU2F1, POU2F2, POU2F3, POU5F1,
POU6F2, PPA2, PPAN, PPAN-P2RY11, PPARD, PPARGC1A, PPCDC, PPEF1, PPFIA3, PPFIBP1, PPFIBP2, PPIA, PPIAP51, PPIAP76, PPIH, PPIL4, PPIL6, PPM1A, PPM1B, PPM1F, PPM1G, PPM1J, PPM1K, PPM1K-DT, PPP1CA,
PPP1CC, PPP1R10, PPP1R12A, PPP1R12B, PPP1R12C, PPP1R13B, PPP1R14A, PPP1R15A, PPP1R15B, PPP1R16B, PPP1R18, PPP1R2, PPP1R35, PPP1R37, PPP1R3D, PPP1R3E, PPP1R3F, PPP1R7, PPP1R9B, PPP2CB, PPP2R1A, PPP2R2C, PPP2R5A, PPP2R5B, PPP2R5C,
PPP2R5CP, PPP2R5E, PPP3CA, PPP3CA-DT, PPP3CB-AS1, PPP3R1, PPP4R1, PPP4R2, PPP4R2P5, PPP4R3A, PPP4R3B, PPP4R3B-DT, PPP6C, PPP6R3, PQBP1, PRADC1, PRAME, PRAME-AS, PRANCR, PRC1, PRCC, PRCD, PRDM1, PRDM11, PRDM2,
PRDX1, PREPL, PRIMPOL, PRKAA1, PRKACA, PRKAG1, PRKAG2, PRKAR1A, PRKCE, PRKCH, PRKCSH, PRKCZ, PRKD2, PRKDC, PRKRA, PRKRIP1, PRKX, PRMT1, PRMT2, PRMT2IP, PRMT5, PRMT5-DT, PRMT7, PROC, PROSER2-AS1,
PROSER3, PRP4K, PRPF19, PRPF38A, PRPF4, PRPF40A, PRPF40B, PRPF8, PRPSAP1, PRPSAP2, PRR11, PRR13, PRR14, PRR15, PRR29, PRR29-AS1, PRR5, PRR5-ARHGAP8, PRR5L, PRRC2A, PRRC2B, PRRT2, PRRT4, PRSS2, PRUNE1,
PRXL2B, PSD3, PSD4, PSEN1, PSIP1, PSKH1, PSMA1, PSMA4, PSMA6, PSMB1, PSMB10, PSMB3, PSMB6, PSMB8, PSMB8-AS1, PSMB9, PSMC1, PSMC2, PSMD10, PSMD12, PSMD12P1, PSMD8, PSME2, PSME3IP1, PSMG2,
PSPC1, PSPH, PSTK, PSTPIP1, PTAFR, PTBP1, PTCD2, PTCH1, PTCRA, PTEN, PTGER2, PTGER4, PTGES2, PTH2, PTK2, PTK2B, PTK6, PTMA, PTP4A2, PTPA, PTPN1, PTPN11, PTPN13, PTPN18, PTPN2,
PTPN22, PTPN4, PTPN6, PTPN7, PTPN9, PTPRC, PTPRE, PTPRF, PTPRJ, PTRH2, PTTG1, PTTG1IP, PUM1, PUM2, PURA, PURB, PUS1, PUSL1, PVALEF, PVRIG, PVT1, PWWP2A, PWWP3A, PXMP2, PXMP4,
PXN, PXN-AS1, PXT1, PXYLP1, PYCARD-AS1, PYCR1, PYCR3, PYM1, PYROXD1, QPCT, QSOX2, QTGAL, QTMAN, QTRT2, R3HCC1, R3HDM1, R3HDM2, R3HDM2-DT, RAB11A, RAB11B, RAB11B-AS1, RAB11FIP1, RAB11FIP3, RAB11FIP5, RAB14,
RAB17, RAB18, RAB21, RAB26, RAB27A, RAB27B, RAB30, RAB33B, RAB33B-AS1, RAB35, RAB35-AS1, RAB36, RAB37, RAB3A, RAB3D, RAB3GAP2, RAB40B, RAB40C, RAB43, RAB4B, RAB5A, RAB5B, RAB5C, RAB6C, RAB7A,
RAB8A, RABEP1, RABEP2, RABEPK, RABGAP1L, RABGEF1, RABGEF1P2, RABGGTA, RAC2, RAC3, RAD1, RAD18, RAD21, RAD23A, RAD23B, RAD50, RAD52, RAD54L, RAD9B, RADIL, RAET1E, RAG1, RAG2, RAI14, RALB,
RALGAPA1, RALGDS, RALGPS1, RALGPS2, RAMAC, RANBP1, RANBP2, RANBP9, RANGAP1, RANGRF, RAP2A, RAPGEF1, RAPGEF3, RAPGEF5, RAPGEF6, RARA, RARA-AS1, RARS2, RASAL1, RASAL2, RASD1, RASGRF1, RASGRP1, RASGRP2, RASGRP3,
RASGRP4, RASL12, RASSF1, RASSF2, RASSF5, RAVER1, RB1, RB1-DT, RBBP4, RBBP5, RBFA, RBFOX3, RBKS, RBL2, RBM14, RBM14-RBM4, RBM15, RBM15-AS1, RBM22, RBM23, RBM27, RBM27-POU4F3, RBM39, RBM4, RBM42,
RBM43, RBM48, RBM5, RBM8A, RBMS1, RBMX, RBMXL1, RBPJ, RBSN, RC3H1, RC3H1-DT, RCAN1, RCBTB1, RCBTB2, RCC1, RCC2, RCCD1, RCN2, RCN3, RCOR1, RDH10, RDH11, RDM1, RDUR, REC8,
RELCH, RELL1, REN, RENBP, REPIN1, RER1, RERE, RETREG1, RETREG3, REV3L, RFC1, RFC2, RFC4, RFESD, RFT1, RFTN1, RFWD3, RFX1, RFX2, RFX2-AS1, RFX3, RFX5, RFX5-AS1, RFX8, RFXANK,
RGCC, RGL4, RGMA, RGMB, RGMB-AS1, RGS1, RGS10, RGS12, RGS14, RGS19, RGS2, RGS22, RGS3, RGS5, RGS9, RGS9BP, RGSL1, RHBDD1, RHBDF1, RHBDF2, RHBDL3, RHCE, RHEB, RHEBL1, RHEX,
RHOA, RHOB, RHOC, RHOF, RHOG, RHOH, RHOQ, RHOXF1-AS1, RHPN1, RHPN1-AS1, RIBC1, RIF1, RIGI, RIIAD1, RILPL2, RIMKLB, RIMOC1, RIMS2, RIN1, RIN2, RIN3, RINL, RIOX1, RIPOR1, RIPOR2,
RIPOR3-AS1, RLIM, RMC1, RMDN3, RMI1, RMI2, RMND1, RMP24, RN7SK, RN7SKP175, RN7SKP9, RN7SKP92, RN7SL1, RN7SL185P, RN7SL297P, RN7SL328P, RN7SL38P, RN7SL391P, RN7SL469P, RN7SL523P, RN7SL545P, RN7SL592P, RN7SL628P, RN7SL646P, RN7SL692P,
RN7SL736P, RN7SL774P, RN7SL82P, RNA5SP146, RNA5SP152, RNA5SP331, RNA5SP371, RNA5SP45, RNA5SP492, RNASE6, RNASEH1, RNASEH1-DT, RNASEH2A, RND1, RNF103, RNF103-CHMP3, RNF115, RNF123, RNF126, RNF13, RNF138, RNF139, RNF139-DT, RNF14, RNF141,
RNF144B, RNF157-AS1, RNF166, RNF168, RNF175, RNF185, RNF19A, RNF20, RNF207, RNF212, RNF213, RNF215, RNF216, RNF216P1, RNF31, RNF34, RNF38, RNF4, RNF43, RNF44, RNF5, RNF6, RNFT2, RNGTT, RNH1,
RNPC3, RNPC3-DT, RNPEP, RNU1-1, RNU1-52P, RNU11, RNU12, RNU2-17P, RNU2-25P, RNU2-63P, RNU4-17P, RNU4-38P, RNU4-41P, RNU4-9P, RNU6-1050P, RNU6-112P, RNU6-117P, RNU6-1205P, RNU6-1227P, RNU6-1262P, RNU6-163P, RNU6-403P, RNU6-481P, RNU6-535P, RNU6-678P,
RNU6-696P, RNU6-797P, RNU6-92P, RNU6-943P, RNU6ATAC32P, RNU7-1, RNU7-60P, RNU7-73P, RNVU1-21, RNVU1-27, RNVU1-2A, RNY3P11, RO60, ROCK1, ROCK2, ROGDI, ROM1, ROR1, RORA-AS1, RORB, RPA3, RPAIN, RPAP3, RPE, RPGRIP1,
RPIA, RPL10P13, RPL13A, RPL13AP11, RPL15, RPL17, RPL17-C18orf32, RPL18, RPL18A, RPL19P14, RPL21, RPL21P2, RPL21P43, RPL22L1, RPL23AP79, RPL23AP82, RPL24, RPL26L1, RPL26L1-AS1, RPL26P29, RPL27A, RPL27P3, RPL3, RPL30P12, RPL35,
RPL35A, RPL36A, RPL36A-HNRNPH2, RPL36AL, RPL37, RPL38, RPL39L, RPL41, RPL6, RPL7, RPL7AP74, RPL7P30, RPL8P5, RPLP0, RPLP0P2, RPN2, RPP14, RPP25L, RPPH1, RPRD1A, RPS11, RPS13, RPS15AP1, RPS16, RPS16P6,
RPS17, RPS19BP1, RPS25, RPS25P7, RPS27, RPS29, RPS3, RPS4XP16, RPS5P5, RPS6KA1, RPS6KA2, RPS6KA3, RPS6KA5, RPS6KB2, RPS6P12, RPS9, RPSAP31, RPSAP54, RPSAP74, RPTOR, RPUSD1, RPUSD3, RRAGB, RRAGC, RRAGC-DT,
RRAS, RRBP1, RRM1, RRM2B, RRN3P1, RRP8, RSAD2, RSBN1, RSBN1L, RSF1, RSL1D1, RSPH1, RSPH1-DT, RSPH14, RSPH3, RSPH4A, RSPRY1, RSRC2, RSRP1, RSU1, RTCA, RTF2, RTKN, RTN3, RTN4,
RTN4IP1, RTN4R, RTN4RL1, RTN4RL1-AS1, RTP3, RTRAF, RTTN, RUBCNL, RUFY3, RUFY4, RUMY2, RUNX3, RUSC1, RUVBL1, RUVBL2, RWDD2A, RWDD4, S100A10, S100A11, S100A13, S100A16, S100A2, S100A4, S100A5, S100PBP,
S1PR4, S1PR5, SAAL1, SACM1L, SAG, SAMD3, SAMD4A, SAMD4B, SAMM50, SAMTOR, SAP30BP, SAP30L, SAP30L-AS1, SAR1A, SAR1B, SARDH, SARNP, SARS2, SART3, SASH3, SAT2, SATB1, SAXO2, SAXO5, SAXO6,
SAYSD1, SBDS, SBDSP1, SBF2, SBF2-AS1, SCAF1, SCAF11, SCAI, SCAMP1, SCAMP2, SCAMP3, SCAMP4, SCAP, SCARB1, SCARF1, SCARNA16, SCARNA17, SCARNA2, SCAT1, SCFD1, SCFD2, SCG5, SCIMP, SCLT1, SCMH1-DT,
SCML4, SCO1, SCO2, SCOC, SCP2, SCRN3, SCRT2, SCYL2, SCYL2P1, SDAD1P1, SDC1, SDC2, SDC3, SDCCAG8, SDE2, SDHAF2, SDHAF4, SDHAP2, SEC11C, SEC14L1, SEC14L2, SEC22A, SEC22B, SEC22C, SEC23A,
SEC23A-AS1, SEC23IP, SEC24A, SEC24C, SEC31A, SEC61B, SEC63, SECISBP2, SECISBP2L, SECTM1, SEL1L, SEL1L2, SEL1L3, SELENOH, SELENOI, SELENOK, SELENOO, SELL, SELPLG, SEMA3D, SEMA4A, SEMA4B, SEMA4D, SEMA4F, SEMA5B,
SEMA6C, SEMA6D, SEMA7A, SENCR, SENP2, SENP7, SEPHS1, SEPTIN1, SEPTIN7, SEPTIN7-DT, SEPTIN7P2, SEPTIN7P9, SEPTIN8, SEPTIN9, SERAC1, SERF2, SERGEF, SERHL2, SERINC3, SERINC4, SERP1, SERPINB8, SERPINE1, SERPINF1, SERPINI1,
SERTAD1, SERTAD2, SERTAD3, SERTAD3-AS1, SESN1, SESN2, SETD2, SETD3, SETD5, SETDB1, SETDB2, SETMAR, SF1, SF3B1, SF3B4, SFI1, SFPQ, SFR1, SFSWAP, SFT2D1, SFT2D3, SFTA2, SFTPA1, SFXN3, SFXN5,
SGF29, SGK1, SGMS1, SGO1, SGO2, SGSH, SH2B1, SH2D2A, SH2D3C, SH2D4B, SH2D5, SH2D6, SH3BGR, SH3BP2, SH3BP4, SH3GL1, SH3GLB1, SH3KBP1, SH3TC1, SH3YL1, SHANK1, SHARPIN, SHBG, SHCBP1, SHF,
SHISA5, SHKBP1, SHMT2, SHPK, SHPRH, SHQ1, SIAH2, SIDT2, SIGLEC15, SIGLEC17P, SIGLEC6, SIK2, SIK3, SIL1, SIN3A, SIN3B, SIPA1, SIPA1L1, SIPA1L3, SIRPB1, SIRT1, SIRT2, SIRT4, SIT1, SIVA1,
SIX1, SIX2, SIX4, SIX5, SKA1, SKA2, SKAP1, SKIC8, SKIL, SKP2, SLA, SLA2, SLAIN1, SLAMF1, SLC10A3, SLC11A1, SLC12A2, SLC12A2-DT, SLC12A4, SLC12A5, SLC12A5-AS1, SLC12A6, SLC12A7, SLC12A9-AS1, SLC14A2,
SLC15A3, SLC15A4, SLC16A13, SLC16A2, SLC16A3, SLC16A6, SLC17A5, SLC1A3-AS1, SLC1A5, SLC20A1, SLC20A2, SLC22A11, SLC22A16, SLC22A23, SLC23A1, SLC24A1, SLC25A16, SLC25A18, SLC25A19, SLC25A23, SLC25A25, SLC25A28, SLC25A29, SLC25A30, SLC25A33,
SLC25A35, SLC25A36, SLC25A38, SLC25A42, SLC25A44, SLC25A45, SLC25A46, SLC25A5, SLC25A5-AS1, SLC26A11, SLC26A2, SLC26A6, SLC27A1, SLC27A2, SLC27A5, SLC28A2-AS1, SLC29A1, SLC2A1, SLC2A11, SLC2A14, SLC2A3, SLC2A5, SLC2A8, SLC2A9-AS1, SLC30A1,
SLC30A5, SLC30A7, SLC33A1, SLC35A1, SLC35B1, SLC35C1, SLC35D1, SLC35D4, SLC35E1, SLC35E3, SLC35F2, SLC35H1, SLC37A3, SLC37A4, SLC38A1, SLC38A10, SLC38A4, SLC38A5, SLC38A9, SLC39A1, SLC39A11, SLC39A13, SLC39A14, SLC39A3, SLC39A5,
SLC39A6, SLC39A8, SLC3A2, SLC41A1, SLC41A2, SLC43A2, SLC44A1, SLC44A4, SLC45A1, SLC45A4, SLC46A3, SLC48A1, SLC4A2, SLC4A7, SLC51A, SLC52A2, SLC60A2, SLC60A2-DT, SLC61A1, SLC67A1, SLC6A6, SLC75A1, SLC7A1, SLC7A11, SLC7A6,
SLC7A6OS, SLC7A7, SLC7A8, SLC9A1, SLC9A3-OT1, SLC9A7, SLCO2B1, SLEAR, SLF2, SLFN12, SLFN12L, SLFN13, SLFN5, SLFNL1, SLMAP, SLU7, SLX4IP, SMAD1, SMAD2, SMAD3, SMAD3-AS1, SMAD4, SMAD6, SMAD7, SMAGP,
SMAP2, SMARCA2, SMARCAL1, SMARCD2, SMC1A, SMC2, SMC3, SMCO2, SMG1P3, SMG6, SMG7, SMG8, SMIM15, SMIM2-AS1, SMIM26, SMIM29, SMIM35, SMIM45, SMNDC1, SMPD1, SMPD2, SMPD4, SMU1, SMURF1, SMYD4,
SMYD5, SNAI1, SNAP23, SNAP29, SNAPC1, SNAPC2, SNAPC3, SNAPC5, SNCB, SNHG1, SNHG10, SNHG11, SNHG17, SNHG19, SNHG20, SNHG21, SNHG29, SNHG3, SNHG33, SNHG5, SNHG7, SNHG8, SNORA13, SNORA17A, SNORA17B,
SNORA24, SNORA26, SNORA37, SNORD2, SNORD23, SNORD25, SNORD26, SNORD27, SNORD3J, SNORD43, SNORD59A, SNORD60, SNORD63B, SNRK, SNRNP25, SNRPA, SNRPA1, SNRPA1-DT, SNRPC, SNRPD1, SNRPD3, SNTA1, SNTB2, SNTG2, SNU13,
SNUPN, SNW1, SNX10, SNX11, SNX12, SNX14, SNX16, SNX20, SNX24, SNX25, SNX25P1, SNX2P1, SNX3, SNX32, SNX4, SNX5, SNX8, SOAT1, SOAT2, SOCS1, SOCS2, SOCS4, SOCS5, SOD2, SORBS1,
SORBS2, SORBS3, SORD2P, SORL1, SORT1, SOX10, SOX2-OT, SP1, SP100, SP110, SP2, SP3, SP4, SPACA6, SPAG4, SPAG6, SPAG7, SPAG8, SPAG9, SPART, SPATA13, SPATA20, SPATA24, SPATA2L, SPATA4,
SPATA7, SPATC1L, SPC24, SPC25, SPCS2, SPECC1, SPEG, SPEN, SPG21, SPHK2, SPI1, SPIN1, SPIN2B, SPIN4, SPINK2, SPINT1, SPINT1-AS1, SPMIP3, SPMIP4, SPN, SPNS1, SPNS3, SPON2, SPP1, SPPL2B,
SPPL3, SPRED2, SPRING1, SPRR4, SPRY1, SPRY2, SPRYD3, SPRYD4, SPSB3, SPTAN1, SPTB, SPTBN1, SPTBN2, SPTBN4, SPTBN5, SPTLC1, SPTLC2, SPX, SQLE, SRBD1, SRC, SREBF2, SREK1, SRF, SRFBP1,
SRGAP1, SRGAP2C, SRGAP3, SRGN, SRP14, SRP14-DT, SRP19, SRP68, SRP9, SRPRA, SRRM1, SRRT, SRSF1, SRSF10, SRSF11, SRSF4, SS18, SSBP1, SSBP2, SSBP3, SSH2, SSR1, SSR3, SSR4, SSUH2,
SSX2IP, SSX3, SSX5, ST18, ST3GAL1, ST3GAL4, ST3GAL5, ST6GAL1, ST6GALNAC2, ST6GALNAC3, ST6GALNAC4, ST6GALNAC6-1, ST7L, ST8SIA1, ST8SIA4, ST8SIA5-DT, STAG1, STAG1-DT, STAG2, STAG3, STAG3L3, STAG3L4, STAMBP, STAMBPL1, STAP1,
STAP2, STARD10, STARD3, STARD3NL, STARD4, STARD5, STARD7, STAT1, STAT2, STAT3, STAT5A, STEAP1B-AS1, STIL, STIM1, STIM2, STIM2-AS1, STIP1, STK11, STK11IP, STK16, STK17B, STK24, STK32B, STK35, STK38,
STK39, STK4, STK4-DT, STK40, STMN3, STOM, STOML2, STPG1, STRN4, STS, STT3A, STT3A-AS1, STX16, STX16-NPEPL1, STX18, STX18-AS1, STX1A, STX5, STX5-DT, STX6, STX7, STXBP5-AS1, STYK1, STYX, SUB1,
SUCLG2-DT, SUCO, SUFU, SUGCT, SUGP2, SUGT1P3, SULT1A2, SUN2, SUOX, SUPT4H1, SUPT5H, SUPV3L1, SURF2, SUSD1, SUSD3, SUSD4, SUV39H1, SUV39H2, SVIL, SVIP, SVOPL, SWAP70, SWI5, SWSAP1, SYAP1,
SYCE1L, SYCE2, SYK, SYNCRIP, SYNDIG1, SYNE1, SYNE3-AS1, SYNGR1, SYNJ1, SYNJ2, SYNPO2L, SYNRG, SYS1, SYS1-DBNDD2, SYT1, SYT16, SYT17, SYT5, SYT8, SYT9-AS1, SYTL3, SYVN1, SZRD1, TAB1, TAB2,
TAB2-AS1, TACC1, TACC2, TACR2, TADA1, TADA2B, TADA3, TAF10, TAF12, TAF13, TAF1B, TAF4, TAF7, TAFA2, TAGAP, TAGLN2, TAGLN3, TAMALIN, TANAR, TANGO2, TAOK1, TAOK3, TAP2, TAPBPL, TARS1,
TARS2, TASL, TASP1, TAT-AS1, TATDN2, TATDN3, TBC1D1, TBC1D10A, TBC1D10B, TBC1D10C, TBC1D12, TBC1D14, TBC1D16, TBC1D17, TBC1D19, TBC1D22A, TBC1D23, TBC1D24, TBC1D2B, TBC1D3JP, TBC1D3P1-DHX40P1, TBC1D4, TBC1D8, TBCC, TBCD,
TBILA, TBL1X, TBL1XR1, TBL3, TBP, TBPL1, TBX6, TBXA2R, TBXAS1, TCEA1, TCEA2, TCEA3, TCEAL1, TCEAL8, TCEANC, TCEANC2, TCERG1, TCF12, TCF3, TCF4, TCF7, TCF7L2, TCHP, TCL1A, TCOF1,
TCP1, TCP11, TCP11L1, TCTA, TCTN1, TCTN3, TDP1, TDP2, TDRKH, TDRKH-AS1, TECPR1, TECR, TEDC1, TEDC2, TEDC2-AS1, TEF, TEN1, TEN1-CDK3, TENT5B, TENT5C, TENT5C-DT, TEP1, TEPSIN, TERF1, TESK2,
TESMIN, TESPA1, TET3, TEX10, TEX14, TEX14BP, TFAM, TFAP2A, TFAP2E-AS1, TFAP4, TFCP2, TFE3, TFEB, TFIP11, TFRC, TG, TGDS, TGFA-IT1, TGFB1, TGFB1I1, TGFBR2, TGFBR3, TGIF1, TGIF2, TGIF2-RAB5IF,
TGM5, TGS1, THADA, THAP1, THAP12, THAP4, THAP5, THAP8, THAP9, THAP9-AS1, THNSL1, THNSL2, THOC1, THOC5, THOC6, THOP1, THUMPD3, THUMPD3-AS1, TIALD, TIAM1, TIAM1-AS1, TIFAB, TIGD1, TIGD6, TIMM10,
TIMM17B, TIMM21, TIMM22, TIMM23, TIMM29, TIMM44, TIMM9, TIMP1, TIMP2, TINAGL1, TIPARP, TIPE1, TIPIN, TJAP1, TJP2, TK1, TK2, TKFC, TKTL1, TLCD1, TLCD3B, TLCD5, TLDC2, TLE1, TLE4,
TLE6, TLK1, TLK2, TLN1, TLR1, TLR10, TLR4, TLR5, TLR6, TLR9, TM2D1, TM2D2, TM2D3, TM7SF3, TM9SF1, TMA7, TMA7B, TMBIM1, TMBIM6, TMC5-AS1, TMC6, TMC8, TMCC2, TMCO4, TMED1,
TMED7, TMED7-TICAM2, TMEM102, TMEM106B, TMEM123, TMEM123-DT, TMEM126B, TMEM127, TMEM130, TMEM131L, TMEM132A, TMEM135, TMEM138, TMEM141, TMEM14B, TMEM14B-DT, TMEM14C, TMEM154, TMEM156, TMEM160, TMEM161A, TMEM161B, TMEM161B-DT, TMEM164, TMEM167A,
TMEM167B, TMEM167B-DT, TMEM170A, TMEM175, TMEM177, TMEM183A, TMEM184B, TMEM191A, TMEM198, TMEM198B, TMEM205, TMEM209, TMEM210, TMEM218, TMEM222, TMEM229B, TMEM230, TMEM235, TMEM242, TMEM243, TMEM245, TMEM248, TMEM255B, TMEM263, TMEM263-DT,
TMEM268, TMEM273, TMEM274P, TMEM277P, TMEM30CP, TMEM35B, TMEM37, TMEM39A, TMEM41A, TMEM41B, TMEM45A, TMEM50A, TMEM50B, TMEM53, TMEM59, TMEM60, TMEM62, TMEM63A, TMEM63C, TMEM64, TMEM65, TMEM68, TMEM70, TMEM87A, TMEM87B,
TMEM9, TMEM91, TMEM94, TMEM97, TMF1, TMOD2, TMPO, TMPO-AS1, TMPOP2, TMPRSS15, TMPRSS3, TMTC4, TMX2, TMX2-CTNND1, TMX4, TNF, TNFAIP2, TNFRSF10A, TNFRSF10A-DT, TNFRSF10B-AS1, TNFRSF11B, TNFRSF13C, TNFRSF14, TNFRSF17, TNFRSF6B,
TNFRSF8, TNFSF13B, TNIK, TNIP1, TNIP2, TNK2, TNKS, TNNI2, TNNI3, TNNT2, TNPO2, TNRC18, TNRC6B, TNRC6C, TNS1, TNXB, TOM1, TOM1L2, TOMM40L, TOMM5, TOMM6, TOMM70, TOP1, TOP1MT, TOP2A,
TOP2B, TOPBP1, TOR1AIP1, TOR2A, TOR4A, TP53BP1, TP53I11, TP53I13, TP53TG1, TPCN1, TPD52L2, TPI1, TPM2, TPM3, TPM3P9, TPO, TPRA1, TPRG1L, TPRKB, TPRN, TRA2B, TRABD, TRABD-AS1, TRAC, TRADD,
TRAF2, TRAF3IP2-AS1, TRAF3IP3, TRAF4, TRAF7, TRAFD1, TRAIP, TRAJ10, TRAJ17, TRAJ56, TRAJ57, TRAJ59, TRAJ60, TRAK1, TRAPPC1, TRAPPC11, TRAPPC12, TRAPPC2, TRAPPC2B, TRAPPC2L, TRAPPC3, TRAPPC4, TRAPPC5, TRAPPC6A, TRAPPC6B,
TRAPPC9, TRAV14DV4, TRAV5, TRBV12-2, TRBV13, TRBV27, TRBV29-1, TRBV29OR9-2, TRBV30, TRBV6-1, TRBV6-5, TRBV6-7, TRBV6-8, TRBV8-1, TRCR1, TRD-AS1, TRDD3, TRDV2, TREX1, TREX2, TRGV1, TRGV11, TRGV3, TRGV5, TRGV9,
TRIAP1, TRIB2, TRIB3, TRIM13, TRIM2, TRIM22, TRIM24, TRIM25, TRIM27, TRIM29, TRIM32, TRIM34, TRIM35, TRIM38, TRIM4, TRIM45, TRIM47, TRIM52, TRIM69, TRIM72, TRIM9, TRIOBP, TRIP10, TRIP12, TRIP4,
TRIP6, TRIQK, TRIR, TRMT1, TRMT10A, TRMT2A, TRMT44, TRMT6, TRMU, TRNP1, TRO, TROAP, TRPM2, TRPM8, TRPT1, TRPV3, TRUB2, TSACC, TSC1, TSC22D1, TSC22D2, TSC22D3, TSC22D4, TSEN34, TSEN54,
TSGA10, TSHZ1, TSKU, TSKU-AS1, TSPAN14, TSPAN15, TSPAN17, TSPAN18, TSPAN3, TSPAN31, TSPAN32, TSPAN33, TSPAN4, TSPO, TSPOAP1-AS1, TSPYL1, TSPYL2, TSR2, TSSC4, TST, TTBK2, TTC12, TTC16, TTC17, TTC21A,
TTC21B, TTC23, TTC24, TTC28-AS1, TTC38, TTC7A, TTC7B, TTC9C, TTF2, TTI2, TTLL10, TTLL10-AS1, TTLL11, TTLL3, TTLL4, TTLL5, TTYH3, TUBA1A, TUBA3FP, TUBA4A, TUBA8, TUBB2BP1, TUBB4B, TUBG1, TUBGCP3,
TUBGCP6, TUFM, TULP3, TUNAR, TUSC2, TUT7, TXLNA, TXNDC11, TXNDC12, TXNDC16, TXNDC5, TXNL1, TXNL4A, TXNL4B, TXNRD1, TXNRD2, TYMS, TYW1, TYW1B, U62631.1, UACA, UAP1, UBA1, UBA6, UBA6-DT,
UBA7, UBAC2-AS1, UBALD2, UBAP1, UBB, UBC, UBE2A, UBE2B, UBE2C, UBE2D3, UBE2E1, UBE2E2, UBE2E2-DT, UBE2H, UBE2I, UBE2M, UBE2Q1, UBE2S, UBE2V1, UBE2V1P4, UBE2W, UBE2Z, UBE3A, UBFD1, UBL7,
UBL7-DT, UBP1, UBR1, UBR2, UBR4, UBR5, UBTD1, UBXN1, UBXN10, UBXN2B, UBXN6, UBXN7, UCHL3, UCHL5, UCN2, UFD1-AS1, UFL1, UFSP2, UGGT1, UGP2, UHMK1, UHRF2, ULBP2, ULK3, UMODL1,
UMODL1-AS1, UMPS, UNC119, UNC13D, UNC45A, UNC50, UNKL, UNKL-AS1, UPB1, UPF1, UPF2, UPK1A, UPP1, UPP2, UPRT, UQCC2, UQCC4, UQCC6, UQCR11, UQCRC1, UQCRFS1-DT, UQCRH, URB1, URM1, USB1,
USF1, USF3, USP10, USP13, USP14, USP20, USP22, USP3, USP30, USP32, USP36, USP38, USP39, USP41P, USP43, USP48, USP49, USP5, USP6NL, USP7, USP7-AS1, USP8, UTP14A, UTP15, UTP25,
UTRN, UVRAG, UXS1, UXT, UXT-AS1, VAMP1, VAMP2, VAMP4, VANGL1, VAV1, VBP1, VCF2, VCL, VCP, VCPIP1, VCPKMT, VDAC1, VDR, VEZT, VGLL4, VILL, VIM, VIM-AS1, VIPR1, VIPR2,
VIRMA, VIRMA-DT, VKORC1, VKORC1L1, VLDLR-AS1, VMA22, VMAC, VMP1, VNN2, VOPP1, VPREB1, VPREB3, VPS11, VPS13B, VPS13B-DT, VPS13D, VPS16, VPS26B, VPS26C, VPS29, VPS35, VPS35L, VPS37B, VPS45, VPS4A,
VPS4B, VPS51, VPS53, VRK1, VRK2, VSIG10, VSIG10L, VSTM4, VTA1, VTRNA2-2P, VWA1, VWCE, VWF, WAPL, WARS1, WAS, WASF2, WASF3, WBP1, WBP11, WBP2, WDCP, WDFY1, WDFY4, WDHD1,
WDPCP, WDR1, WDR13, WDR19, WDR25, WDR26, WDR37, WDR41, WDR45, WDR47, WDR48, WDR55, WDR5B, WDR5B-DT, WDR6, WDR62, WDR7, WDR76, WDR81, WDR82, WDR86-AS1, WDR89, WDR91, WDTC1, WEE2-AS1,
WFS1, WHAMM, WIPF1, WIPF2, WIPI1, WIPI2, WIZ, WNK1, WNK2, WNT10A, WNT3, WNT5B, WNT7B, WRNIP1, WT1-AS, WTAP, WWC1, WWP1, WWP2, XAB2, XIAP, XIRP1, XIRP2, XIST, XPC,
XPNPEP2, XPO1, XPO5, XPR1, XRCC1, XRCC3, XRCC4, XRCC6, XRN2, XRRA1, XXYLT1, XXYLT1-AS1, XYLT1, YARS1, YBEY, YBX1, YDJC, YES1, YIF1A, YIF1B, YIPF2, YJU2, YJU2B, YPEL2, YPEL3,
YPEL3-DT, YPEL4, YPEL5, YRDC, YTHDF1, YTHDF2, YWHAB, YWHAG, YWHAH, YWHAQP7, YWHAZ, YY1, Y_RNA, Z93241.1, Z97198.1, Z98752.4, ZAP70, ZBED11, ZBED4, ZBED5, ZBED5-AS1, ZBP1, ZBTB11, ZBTB12, ZBTB18,
ZBTB20, ZBTB20-AS4, ZBTB25, ZBTB3, ZBTB35, ZBTB44-DT, ZBTB45, ZBTB47, ZBTB49, ZBTB7A, ZBTB7B, ZBTB8B, ZC2HC1C, ZC3H12D, ZC3H13, ZC3H18, ZC3H3, ZC3H4, ZC3H6, ZC3HAV1, ZC3HC1, ZC4H2, ZCCHC2, ZCCHC24, ZCCHC7,
ZCCHC8, ZCCHC9, ZCWPW2, ZDHHC13, ZDHHC17, ZDHHC20, ZDHHC20P1, ZDHHC24, ZDHHC4, ZDHHC4P1, ZDHHC5, ZDHHC9, ZEB2, ZEB2-AS1, ZFAND2B, ZFAND3, ZFAND5, ZFAND6, ZFHX3-AS1, ZFP3-DT, ZFP30, ZFP36, ZFP36L1, ZFP91, ZFYVE1,
ZFYVE21, ZFYVE26, ZGLP1, ZHX1, ZHX1-C8orf76, ZIC3, ZKSCAN1, ZKSCAN2, ZKSCAN5, ZMYM1, ZMYM2, ZMYM3, ZMYM5, ZMYND10, ZMYND8, ZNF100, ZNF101, ZNF106, ZNF107, ZNF114, ZNF136, ZNF138, ZNF14, ZNF141, ZNF142,
ZNF143, ZNF143-AS1, ZNF148, ZNF154, ZNF16, ZNF17, ZNF174, ZNF180, ZNF181, ZNF184, ZNF185, ZNF19, ZNF195, ZNF20, ZNF200, ZNF211, ZNF212, ZNF213-AS1, ZNF219, ZNF22-AS1, ZNF221, ZNF223, ZNF233, ZNF234, ZNF24,
ZNF248, ZNF25, ZNF25-DT, ZNF250, ZNF251, ZNF253, ZNF254, ZNF256, ZNF257, ZNF260, ZNF263, ZNF264, ZNF271P, ZNF273, ZNF274, ZNF276, ZNF280C, ZNF281, ZNF284, ZNF3, ZNF317, ZNF318, ZNF319, ZNF32, ZNF320,
ZNF321P, ZNF324, ZNF324B, ZNF326, ZNF329, ZNF337, ZNF337-AS1, ZNF33B, ZNF343, ZNF362, ZNF367, ZNF382, ZNF384, ZNF385A, ZNF394, ZNF397, ZNF398, ZNF408, ZNF41, ZNF410, ZNF416, ZNF417, ZNF418, ZNF420, ZNF423,
ZNF429, ZNF43, ZNF430, ZNF431, ZNF432, ZNF433, ZNF433-AS1, ZNF436, ZNF436-AS1, ZNF439, ZNF44, ZNF440, ZNF441, ZNF442, ZNF443, ZNF486, ZNF487, ZNF490, ZNF491, ZNF492, ZNF493, ZNF497, ZNF512, ZNF517, ZNF519,
ZNF521, ZNF524, ZNF525, ZNF529, ZNF543, ZNF547, ZNF548, ZNF549, ZNF550, ZNF552, ZNF555, ZNF556, ZNF557, ZNF558, ZNF563, ZNF564, ZNF568, ZNF569, ZNF570, ZNF572, ZNF574, ZNF575, ZNF584, ZNF585A, ZNF585B,
ZNF586, ZNF587, ZNF587B, ZNF589, ZNF599, ZNF608, ZNF618, ZNF622, ZNF623, ZNF625, ZNF626, ZNF627, ZNF630, ZNF641, ZNF644, ZNF652-AS1, ZNF654, ZNF66, ZNF667, ZNF667-AS1, ZNF668, ZNF669, ZNF670, ZNF670-ZNF695, ZNF671,
ZNF674, ZNF674-AS1, ZNF675, ZNF678, ZNF680, ZNF681, ZNF682, ZNF683, ZNF687, ZNF687-AS1, ZNF69, ZNF691, ZNF691-DT, ZNF692, ZNF692-DT, ZNF695, ZNF696, ZNF7, ZNF700, ZNF701, ZNF703, ZNF704, ZNF705A, ZNF708, ZNF709,
ZNF714, ZNF718, ZNF721, ZNF724, ZNF726, ZNF730, ZNF732, ZNF736, ZNF737, ZNF738, ZNF740, ZNF747, ZNF761, ZNF763, ZNF766, ZNF768, ZNF77, ZNF771, ZNF773, ZNF774, ZNF775, ZNF776, ZNF778, ZNF778-DT, ZNF780A,
ZNF789, ZNF790, ZNF790-AS1, ZNF791, ZNF792, ZNF799, ZNF8, ZNF8-DT, ZNF8-ERVK3-1, ZNF805, ZNF808, ZNF813, ZNF814, ZNF816, ZNF816-ZNF321P, ZNF821, ZNF823, ZNF826P, ZNF827, ZNF829, ZNF831, ZNF833P, ZNF837, ZNF839, ZNF844,
ZNF845, ZNF85, ZNF862, ZNF875, ZNF878, ZNF880, ZNF90, ZNF91, ZNF92, ZNF93, ZNHIT3, ZNRD2, ZNRF2, ZPBP, ZRANB3, ZSCAN12, ZSCAN16-AS1, ZSCAN18, ZSCAN20, ZSCAN30, ZSCAN31, ZSCAN32, ZSCAN5A, ZSCAN5A-AS1, ZSWIM1,
ZSWIM3, ZSWIM4, ZSWIM5, ZSWIM6, ZSWIM9, ZWINT, ZZEF1
